# KMT2A

Organism: Homo sapiens
Source: Harmonizome dataset MSigDB Cancer Gene Co-expression Modules
Set type: co-expressed gene
Association: gene-gene associations by co-expression of genes across collections of microarray samples
Measurement: gene expression by microarray or RNA-seq

lysine (K)-specific methyltransferase 2A. This gene encodes a transcriptional coactivator that plays an essential role in regulating gene expression during early development and hematopoiesis. The encoded protein contains multiple conserved functional domains. One of these domains, the SET domain, is responsible for its histone H3 lysine 4 (H3K4) methyltransferase activity which mediates chromatin modifications associated with epigenetic transcriptional activation. This protein is processed by the enzyme Taspase 1 into two fragments, MLL-C and MLL-N. These fragments reassociate and further assemble into different multiprotein complexes that regulate the transcription of specific target genes, including many of the HOX genes. Multiple chromosomal translocations involving this gene are the cause of certain acute lymphoid leukemias and acute myeloid leukemias. Alternate splicing results in multiple transcript variants.[provided by RefSeq, Oct 2010] (NCBI Entrez Gene Database, 4297)

Genes (172):
AAAS, AARS2, ABHD16A, ACTR10, ANKRA2, ANKRD10, ANKRD12, APBB3, ASB3, ASCC1, ATG2B, ATG4B, ATOSA, BAHD1, BAZ2A, BOD1L1, BPTF, BRD9, C1orf52, C2CD5, CASP2, CELF1, CHAMP1, CHD9, CHTOP,
CLEC16A, CLK4, CNOT6, CNPPD1, COMMD9, COQ10A, CRAMP1, CREB1, CREBRF, CS, CSRNP2, CUL5, DDX47, DENND4A, DFFA, DHX36, DYNC1I2, EPC2, EPM2AIP1, ERG28, EXOC5, FAM168B, FAN1, FBXL20, FNTB,
FOXO3, GFM2, GPBP1, GSPT1, HGS, HNRNPH3, HNRNPR, IDH3G, ING4, INTS5, IPO5, IPO9, IQCK, ISCA1, JKAMP, KAT6B, KDM3B, KHDC4, KLHL11, KMT2A, LEMD3, LUC7L3, MAEA, MARCHF7, MED17,
MEPCE, METTL17, MICU1, MOB4, MORF4L1, MSL1, MTMR3, MTMR4, MTMR7, MTPN, NAA25, NCOA5, NF2, NFYA, NSUN5P1, NUMA1, NUP133, NXF1, OCIAD1, OTUD6B, PACS2, PAFAH1B2, PATL1, PCF11, PGRMC2,
PHF2, PKNOX1, POGZ, PPIG, PRDM4, PRKRA, PRPF8, PRRC2B, PTCD3, RABGEF1, RABL2B, RBM25, RBM4B, RBM8A, RIMOC1, RNF8, RPL7L1, SAFB, SAP130, SENP7, SH2B1, SIN3A, SLC25A29, SLC35E2A, SLC41A3,
SMAD7, SMG1, SPECC1L, SUFU, TAF9B, TARDBP, TBC1D10B, TBC1D22B, TBCK, TEFM, TEX261, THUMPD1, TIA1, TMEM106B, TMEM245, TNPO1, TNPO2, TRAPPC14, TRAPPC6B, TTC14, TTC17, TUBGCP4, TUT1, U2SURP, UBE2N,
UBR7, UPF3A, USP19, USP33, USP9X, VPS26B, VPS53, WDR19, WDR70, ZBED1, ZBTB22, ZFAND5, ZMIZ1, ZNF212, ZNF274, ZNF286A, ZNF292, ZNF384, ZNF512, ZNF529, ZNF644, ZNF84

Link: http://www.broadinstitute.org/gsea/msigdb/cards/GCM_MLL
